Gene list: serpinb6
Species: Homo sapiens
Database: Harmonizome dataset GeneRIF Biological Term Annotations
Description: serpin peptidase inhibitor, clade B (ovalbumin), member 6. The protein encoded by this gene is a member of the serpin (serine proteinase inhibitor) superfamily, and ovalbumin(ov)-serpin subfamily. It was originally discovered as a placental thrombin inhibitor. The mouse homolog was found to be expressed in the hair cells of the inner ear. Mutations in this gene are associated with nonsyndromic progressive hearing loss, suggesting that this serpin plays an important role in the inner ear in the protection against leakage of lysosomal content during stress, and that loss of this protection results in cell death and sensorineural hearing loss. Alternatively spliced transcript variants have been found for this gene. [provided by RefSeq, Sep 2010] (NCBI Entrez Gene Database, 5269)
Set type: biological term
Association: gene-biological term associations from literature-supported statements describing functions of genes
Measurement: association by literature curation

Genes (4):
SERPINB6, GPD1, RRBP1, HNRNPH1
